Structure: nerve of bladder
Species: Mus musculus
Database: Alliance of Genome Resources curated wild-type expression
Identifier: EMAPA:31526
Parent terms: is a nerve of urinary system; part of bladder
Child terms with annotated genes: nerve of urothelium of bladder (4); nerve of lamina propria of bladder (6); nerve of detrusor muscle of bladder (7); nerve of outer layer of bladder (6); nerve of bladder fundus (3); nerve of bladder neck (3)
Aspect: anatomical structure

Genes expressed here (14):
- Calca (calcitonin/calcitonin-related polypeptide, alpha): (TS28, immunohistochemistry); (TS26, immunohistochemistry)
- Gata3 (GATA binding protein 3): (TS23, RNA in situ)
- Hpse2 (heparanase 2): (TS22, immunohistochemistry) PMID:25145936; (TS28, immunohistochemistry) PMID:25145936
- Sox10 (SRY (sex determining region Y)-box 10): (TS23, RNA in situ); (TS23, RNA in situ) PMID:22988430
- Nefm (neurofilament, medium polypeptide): (TS23, immunohistochemistry) PMID:22988430
- Isl1 (ISL1 transcription factor, LIM/homeodomain): (TS23, RNA in situ)
- Nefh (neurofilament, heavy polypeptide): (TS22, immunohistochemistry); (TS24, immunohistochemistry)
- Slc18a3 (solute carrier family 18 (vesicular monoamine), member 3): (TS23, immunohistochemistry) PMID:22988430
- Kdm1a (lysine (K)-specific demethylase 1A): (TS22, RNA in situ)
- Vip (vasoactive intestinal polypeptide): (TS26, immunohistochemistry)
- Lrig2 (leucine-rich repeats and immunoglobulin-like domains 2): (TS28, immunohistochemistry) PMID:25145936; (TS22, immunohistochemistry) PMID:25145936
- Nos1 (nitric oxide synthase 1, neuronal): (TS26, immunohistochemistry)
- Th (tyrosine hydroxylase): (TS28, immunohistochemistry); (TS26, immunohistochemistry); 2 more
- Uchl1 (ubiquitin carboxy-terminal hydrolase L1): (TS22, immunohistochemistry); (TS24, immunohistochemistry); 4 more

Further genes annotated to more specific terms (1):
- Prph (peripherin)
